# thrombophilia due to protein C deficiency, autosomal recessive

Organism: Homo sapiens
Source: GenCC gene-disease validity submissions

Genes (1):
- PROC (protein C, inactivator of coagulation factors Va and VIIIa): strong (autosomal recessive, Genomics England PanelApp); strong (autosomal recessive, Labcorp Genetics (formerly Invitae)) PMID:9746774 PMID:10942114; strong (autosomal recessive, PanelApp Australia) PMID:22545135 PMID:30925296

Identifier: MONDO:0012860
